Organism: Mus musculus
Source: DoRothEA, low-confidence levels D and E
Confidence scale: A (highest, curated) to E (lowest, predicted from motifs or co-expression)

Confidence E, negative mode of regulation (391):
Adtrp Naaladl2 Cmklr2 Hoxb8 Zfy1 Tnip1 Phtf2 Clpb Papolg Dusp26 Ranbp9 Dhx30 Cap2 Sfi1 Ahcyl1 Prdm4 Cenpi Gsdmc2 Slc24a2 Plb1 Cwc15 C1s1 Nol11 Tmem44 Slc26a6
Ndufs2 Polr2b Ensa Lyrm7 Diablo Urgcp Lpar6 Nat1 Gmnn Tmigd1 Marchf7 Cdc5l Itgam Tmem191 Ddx11 Zfp322a Dhx32 Foxp2 Ank2 Btbd3 Rhbdl2 Slc25a27 Fam107b Apol9b Spef2
Cntd1 Net1 Parvb Ccdc3 Krt23 Fat3 Rusc2 Trim26 Bcat2 Pggt1b Pdpk1 Apol11a Plcb4 Trim50 Emb Hspb6 Ambp Cplx2 Septin10 Svs3b Tusc3 Gabrg3 Ankrd54 Il10rb Col4a5
D7Ertd443e Mon1b Tpt1 Spaca5 Abcg1 Tmem129 Zcwpw1 Baz1a Spice1 Ar Svs3a Dph5 Babam1 Yars2 Rbfox1 Slx4ip Supv3l1 Zfy2 Snx13 Rev1 Mtss2 Foxa1 Mx1 Krt2 Ngb
Rras2 Spag9 Abitram Gsdmc4 Ivns1abp Chkb Kdm1b Csmd3 Plekhg3 Nr2c1 Kcnj8 Gap43 Esrrg Plekha5 Herc4 Csgalnact1 Rbm4 Sec31b Prkn Rgl1 Semg1 Ltbp4 St18 Rufy3 Nrg3
Rufy1 Chit1 Mx2 Cntnap3 Cntnap2 Rims2 Stk33 Col11a2 Tspan13 Brca1 Or51s1 Eif3a Mpped2 Egflam Ptprq Nf1 Ptk2 Socs6 Dcaf4 Ubr2 Pde7a Slc44a1 Ctps1 Kctd4 Dedd
Proser3 Nav2 Tmem106a Plce1 Lztr1 Syne2 Nxt2 Lmo7 Nucks1 Mos Gtf3a Btbd10 Npy1r Ccl6 Pak4 Sfmbt1 Kcnk1 Gkn2 Xbp1 Tmem205 Eng Tbk1 Ppbp Gsdmc Gbp2b
Pak6 Stk3 Fam20a Gpr179 Prrt3 Tbc1d32 N4bp2 Clip4 Fgf17 Tgif1 Foxr1 Fbxo7 Wnt5b Or5k1b Bcl7c Tnrc18 Hinfp Onecut1 Bltp1 Usp2 Bcar3 Serpind1 Ms4a1 Lrrc46 Arhgap6
Riok1 Akap9 Nat3 Fbxo4 Apol10a Atp6ap1l Lrrcc1 Retsat Dusp21 C1s2 Dcaf1 Otulinl Supt3 Mcub Pi4k2a Uncx Dctpp1 Maob Enox1 Pomgnt1 Or5k1 Dmd Ankrd28 Nrxn1 Cxcr4
Asb3 Cul1 Pcdhga12 BC049352 Gstcd Ap4b1 Atp2c1 Lhfpl4 Syde1 Serpinb7 Clcn4 Pde4d Cfap61 Cxcl13 Gata4 Dnaaf9 Dusp18 Olfml3 Spmip4 Slc22a14 Sox30 Nubpl Nin Spata6l Csad
Senp6 Thoc5 Ogdhl Ccdc174 Or4k15 Oxgr1 Ndufv3 Pak3 Rasgrf1 Wfdc9 Tgfbr1 Pou6f2 Haus8 Stim2 Apol10b D630039A03Rik Nudcd1 Tnfaip8l1 Scaper Prpf4b Lpp Egf Or4n4b Vps16 Saxo1
Amigo2 Patj Cpne1 Phldb2 Fam240a Arhgef7 Rprd1a Mkks Fam43a Ren1 Ccdc171 Nat2 Tead1 Sclt1 Apol9a Coa3 Celf3 Gmip Rfx3 Camta1 Prmt1 Zdhhc5 Eps15l1 Nf2 Clasp2
Ccl9 Trip12 L3mbtl2 Gas7 Ccdc159 Lpin2 Uchl1 Rbm17 Cep152 Pxn Prkar1b Gbp2 Unc5cl Mfsd1 Smco3 Ms4a5 Brwd3 Glb1l Mmp14 Cdk5rap2 Ttc39c Jmjd1c Nek1 Or5m10b Plekhs1
Thap4 Trim39 Pgr Nanp Krt24 Ano3 Wdpcp Tdrkh Esyt2 Braf Abi2 Mcf2 Tesk2 Ank3 Gsdmc3 Sycp2l Igsf21 Smarce1 Syt10 F3 Cdca2 Nkx3-1 Ido2 Or4n4 Or4k15c
Gjb6 Cldn2 Krtap11-1 Prpf39 Trdn Dgcr6 Pgap3 Tap2 Cpm Map6d1 Klhdc8b Armcx1 Timm13 Wdr35 Ddhd2 Cldn3 Zfp638 Tmem74b Ppp3cc Or5m10 Adamts9 Nipa1 Tmem59 Cep170 Rimklb
Mrtfa Siral2 Dctn4 Hnrnpk Scart1 Cd300lg Ikzf4 Polr3k Apol11b Or4k15b Dctn2 Krt72 Ell3 Ifrd1 Zc3h7a Tenm4

Transcription factor: Dlx4 (distal-less homeobox 4)
